# mammary gland specification

Organism: Rattus norvegicus
Source: Gene Ontology annotations
Aspect: biological process
Evidence codes: ISO sequence orthology

The regionalization process in which the mammary line is specified. The mammary line is a ridge of epidermal cells that will form the mammary placodes.

Genes annotated directly (3):
- Fgf10 (fibroblast growth factor 10): acts upstream of or within, ISO
- Gli3 (GLI family zinc finger 3): acts upstream of or within, ISO
- Pax3 (paired box 3): acts upstream of or within, ISO

Identifier: GO:0060594
Parent terms: is a specification of animal organ identity; is a mammary gland formation
